Organism: Rattus norvegicus
Source: Gene Ontology annotations
Aspect: biological process
Evidence codes: IBA biological aspect of ancestor; IEA electronic annotation; ISO sequence orthology

Genes annotated directly (4):
- Pdcd6ip (programmed cell death 6 interacting protein): involved in, ISO
- Sdc1 (syndecan 1): involved in, IBA; ISO
- Sdc4 (syndecan 4): involved in, IBA; IEA; ISO
- Sdcbp (syndecan binding protein): involved in, ISO

GO term: positive regulation of extracellular exosome assembly
Any process that activates or increases the frequency, rate or extent of extracellular vesicular exosome assembly.
Identifier: GO:1903553
Synonyms: up regulation of extracellular vesicular exosome assembly; up-regulation of extracellular vesicular exosome assembly; upregulation of extracellular vesicular exosome assembly
Parent terms: is a positive regulation of organelle assembly; is a regulation of extracellular exosome assembly
Regulates: positively regulates extracellular exosome assembly
